Organism: Pseudomonas aeruginosa PAO1
Source: Gene Ontology annotations
Aspect: biological process
Evidence codes: IEA electronic annotation

Genes annotated directly (1):
- PA3517 (adenylosuccinate lyase): involved in, IEA

Further genes annotated to more specific terms (25):
- guaA (GMP synthase)
- purU1 (formyltetrahydrofolate deformylase)
- amn (AMP nucleosidase)
- PA5298 (xanthine phosphoribosyltransferase)
- purK (5-(carboxyamino)imidazole ribonucleotide synthase)
- PA1345 (hypothetical protein)
- purU2 (formyltetrahydrofolate deformylase)
- purD (phosphoribosylamine--glycine ligase)
- purM (phosphoribosylformylglycinamidine cyclo-ligase)
- adk (adenylate kinase)
- purL (phosphoribosylformylglycinamidine synthase)
- PA3516 (adenylosuccinate lyase)
- apt (adenine phosphoribosyltransferase)
- purC (phosphoribosylaminoimidazole-succinocarboxamide synthase)
- PA4645 (hypoxanthine-guanine phosphoribosyltransferase)
- purH (bifunctional phosphoribosylaminoimidazolecarboxamide formyltransferase/IMP cyclohydrolase)
- purA (adenylosuccinate synthetase)
- pvdF (pyoverdine synthetase F)
- purE (5-(carboxyamino)imidazole ribonucleotide mutase)
- guaB (inosine 5'-monophosphate dehydrogenase)
- purF (amidophosphoribosyltransferase)
- purB (adenylosuccinate lyase)
- purN (phosphoribosylglycinamide formyltransferase)
- purT (phosphoribosylglycinamide formyltransferase)
- PA1944 (hypothetical protein)

GO term: purine ribonucleoside monophosphate biosynthetic process
The chemical reactions and pathways resulting in the formation of purine ribonucleoside monophosphate, a compound consisting of a purine base linked to a ribose sugar esterified with phosphate on the sugar.
Identifier: GO:0009168
Synonyms: purine ribonucleoside monophosphate anabolism; purine ribonucleoside monophosphate biosynthesis; purine ribonucleoside monophosphate formation; purine ribonucleoside monophosphate synthesis
Parent terms: is a purine nucleoside monophosphate biosynthetic process; is a ribonucleoside monophosphate biosynthetic process; is a purine ribonucleoside monophosphate metabolic process
Child terms with annotated genes: AMP biosynthetic process (7); GMP biosynthetic process (3); IMP biosynthetic process (18); XMP biosynthetic process (1)
